Transcription factor: ZNF98 (zinc finger protein 98)
Species: Homo sapiens
Database: ChEA3 tissue library, ovary
Content: genes co-expressed with the factor in samples of this tissue

Co-expressed genes (300):
ZNF730, ZNF729, ZNF849P, CPLANE1, ZFP30, KIAA1143, RP11-1217F2.22, RPL21P32, ETF1P1, RP11-359H18.2, ETV3L, RP11-317B7.2, RP11-481A20.10, FARSBP1, POLR3C, RP11-310H4.6, RP3-415N12.1, OR7E117P, RP11-107K17.2, THAP12P2, SETP11, HIGD1C, MTND1P34, RP11-1217F2.9, RP11-5A11.2,
AC005776.1, RPL5P18, RP11-18B3.3, HNRNPA1P73, AL121657.4, RP11-2G17.1, AGGF1P3, RP11-42O15.2, RP11-332O19.2, MTCO3P17, ZNF736P8Y, BTBD10P2, RP11-204E4.4, BNIP3P29, ZNF507, CTAGE11P, NPM1P28, PBX1, MTND2P40, RP13-93L13.1, CTA-415G2.2, COX6CP8, AC023128.2, AC006328.1, AC012005.2,
FAM133CP, N4BP2, IL6STP1, ZNF44, SETP22, RP3-405J10.5, HORMAD1, HNRNPA1P11, AC092106.1, HSPA14, AC139103.1, GSX2, PPATP1, RPL12P14, OR4A14P, BAZ2B, RP11-484D2.3, ZNF209P, TERF1P1, RAB41, CTD-2083E4.5, GPX1P2, AC138517.6, RP11-102M11.1, MTA3,
CCDC30, RP11-365O16.5, ZNF37A, HNRNPKP3, HNRNPA1P37, RP11-257I8.1, CBX3P5, TLK1P1, KRTAP4-1, ZNF681, IKZF2, RP11-302F12.2, AC124914.3, RP11-365D23.4, RMI1, AC105402.2, HNRNPCP8, RP11-561N12.2, RPL31P7, RP11-22B10.3, HNRNPA1P36, FZD4, RP11-252O18.3, MPHOSPH8, SEPTIN14P12,
IL33R, AC126544.4, CNOT6LP1, RPL31P58, SETP21, RP6-24A23.6, RP11-744D14.1, RPL21P129, RPL12P4, RP11-382H24.2, ZNF682, ZNF354C, E2F6P4, AP000866.1, CDCA3, ZNF85, AC009963.6, RPS10P3, ERMN, RP11-478B9.3, RP11-193I22.2, NTSR2, DUTP2, RP11-474L11.5, CTAGE16P,
SETP5, RP11-1074O12.1, VSX2, RPL5P17, MTND4P13, SEL1L2, ZNF254, CYP3A7-CYP3A51P, RP11-531F16.3, CTD-2542C24.14, ZNF92, UBTFL9, PPP4R3B, ZNF93, SCG3, ZNF208, HNRNPA1P13, KRABD2, AC007326.9, DCAF13P3, RNF144A, AC079248.1, TAS2R19, IMMP1LP1, TAS2R63P,
GMEB1, SETP20, NOTCH2NLA, RP11-729L2.2, LSMEM1, ZNF99, RPS3AP39, KIF5B, RPL17P26, ZNF699, RP11-616M17.1, DORIP1, RPS13P2, HNRNPDP1, ZNF285, SETP3, LGI2, BRCC3, FANCB, CDK20, CALM2P4, NF1P12, RPL21P127, ICE2, B3GAT2,
CEP44, CASP8AP2, CTC-463N11.1, TRAPPC3L, IKZF3, KDM6A, ZNF518A, UBE2V1P2, RP11-488L18.4, SLC25A52, ZNF107, RPL17P20, VN1R81P, MSANTD4, DYNLT2, AC004019.10, USP46, ZNF391, RP11-56B16.2, PDCL3P4, U91328.2, HSPA8P11, RP11-927P21.5, FEM1B, RPS3AP46,
RP11-9D8.1, CAPN7, CUL4AP1, RP11-58A17.2, SLC9A7, GPR171, ZNF182, HNRNPA1P12, ZNF137P, PFN1P2, HNRNPLL, TBC1D19, ASTE1, NDE1, HSPA8P18, USP9YP21, RP11-557F20.2, ZNF680, SLC16A6P1, TBC1D12, RP11-313J2.1, SETP14, TTC21B, RP4-714D9.4, ZNF529,
OR7E33P, PARD3, RHOXF2B, ZNF260, HNRNPA1P43, MTND4LP5, HDAC2, ZNF429, C9orf152, ZNF564, NPM1P48, ZNF627, DCUN1D1, ARF1P2, OPRD1, MED21, PLEKHA4, RP11-536C10.3, ANKRD12, ZNF91, ZNF626, ZNF770, UBE3A, HNRNPA3P8, SETSIP,
RO60, RPS15AP10, RP11-114G11.3, HSP90B3P, OCLM, NDUFB9P2, TXNDC16, ZNF528, TYW3, RPL12P17, NKAPP1, COA1, RPS4XP1, PHIP, RPL9P25, TSNAX-DISC1, ZNF678, SLC30A6, RP11-446E9.1, ZNF100, HAUS6P1, CCSAP, PARP15, RPS4XP13, ZNF322,
DPY19L2, KRT8P22, ZNF181, RP11-382N13.1, ANKRD62P1, HOXD10, IGSF5, HACD2, ZNF440, KCNK2, MED6, HNRNPA1P15, RP11-673D15.8, HMGB3P15, RAB39A, RP1-190J20.2, AC008565.1, RP11-673D15.9, RP11-39C10.1, TOMM20L, RP11-206F17.2, LDHBP2, ZUP1, PSMD10P1, TIA1
